Organism: Homo sapiens
Source: miEAA, miRTarBase mature

microRNAs (1):
- hsa-miR-455-5p

microRNA set: UBA7
